ABarapapp
Caenorhabditis elegans, WormBase anatomy annotations

embryonic cell

Identifier: WBbt:0006147
Parent terms: is a embryonic cell

Genes expressed here (4):
- egl-18 (Putative transcription factor egl-18): WBPaper00004833
- elt-6 (Transcription factor elt-6): WBPaper00040986; WBPaper00004833
- hcp-3 (Histone H3-like centromeric protein hcp-3): uncertain, WBPaper00005281
- hlh-2 (Helix-loop-helix protein hlh-2): WBPaper00002826

Genes expressed here: WBPaper00040986 (21):
C25D7.10, ceh-21, ceh-36, ceh-41, cep-1, dpl-1, egl-27, isw-1, lin-26, lsy-27, mep-1, moe-3, myrf-2, nfyb-1, pbrm-1, pha-4, ref-2, saeg-2, sdz-28, sup-37, tbx-11
